GO term: 4-aminobenzoate biosynthetic process
Species: Aspergillus nidulans FGSC A4
Database: Gene Ontology annotations
Description: The chemical reactions and pathways resulting in the formation of 4-aminobenzoate, an intermediate in the synthesis of folic acid, a compound which some organisms, e.g. prokaryotes, eukaryotic microbes, and plants, can synthesize de novo. Others, notably mammals, cannot. In yeast, it is present as a factor in the B complex of vitamins.
Identifier: GO:0008153
Synonyms: 4-aminobenzoic acid biosynthesis; 4-aminobenzoic acid biosynthetic process; p-aminobenzoic acid biosynthesis; p-aminobenzoic acid biosynthetic process; PABA biosynthesis; PABA biosynthetic process
Parent terms: is a amino acid biosynthetic process; is a aromatic amino acid biosynthetic process; is a benzene-containing compound metabolic process; is a monocarboxylic acid biosynthetic process
Aspect: biological process
Evidence codes: IBA biological aspect of ancestor; IMP mutant phenotype

Genes annotated directly (1):
- pabaA: involved in, IBA | acts upstream of or within, IMP PMID:13040135; IMP PMID:14732264
